Organism: Homo sapiens
Source: Enrichr library MAGMA Drugs and Diseases
Set type: genes mapped to variants associated with a trait
Resource: https://github.com/nybell/drugsets/tree/main/DATA/GENESETS

Genes (14):
CYP2C19, CYP2D6, IDH1, VDR, CYP2C9, TRPV5, KDM4A, CYP3A4, TRPM2, CYP3A7, NR1I2, HSP90AA1, CYP1A2, ABCB1

Set: Yeast Infection
